Compound: aceclidine
Species: Rattus norvegicus
Database: DrugCentral

Targets (5):
- Chrm2 (cholinergic receptor, muscarinic 2): pKi 5.08; gpcr
- Chrm5 (cholinergic receptor, muscarinic 5): pKi 5.08; gpcr
- Chrm3 (cholinergic receptor, muscarinic 3): pKi 5.08; gpcr
- Chrm4 (cholinergic receptor, muscarinic 4): pKi 5.08; gpcr
- Chrm1 (cholinergic receptor, muscarinic 1): pIC50 6.92; gpcr
